nervous system
Drosophila melanogaster, Alliance of Genome Resources curated wild-type expression

All the nerve centers and nerve fibers in the central, visceral and peripheral nervous systems.

Identifier: FBbt:00005093
Parent terms: is a organ system
Child terms with annotated genes: larval nervous system (2382); adult nervous system (1427); central nervous system (2886); peripheral nervous system (931); neuron projection bundle (253); neuron (1397); ganglion (2503); glial cell (595); perineurium (209); neuroblast lineage clone (84); pupal nervous system (40)
Further genes annotated only to more specific terms: 3187

Genes expressed here (9):
- KCNQ (KCNQ potassium channel): (embryonic stage 17, RNA in situ) PMID:23209695
- Appl (beta amyloid protein precursor-like): (larval stage, in situ reporter) PMID:11709151; (adult stage, in situ reporter) PMID:15186745
- nrv2 (nervana 2): (pharate adult stage P11(ii), in situ reporter) PMID:10468627; (pharate adult stage P12, in situ reporter) PMID:10468627; 41 more
- seq (sequoia): (embryonic stage 7, RNA in situ) PMID:11709187; (embryonic stage 16, RNA in situ) PMID:11709187; 38 more
- Myb (Myb oncogene-like): (pupal stage, RNA in situ) PMID:8943042
- insc (inscuteable): (embryonic stage, in situ reporter) PMID:11160392
- elav (embryonic lethal abnormal vision): (adult stage, in situ reporter) PMID:15716359
- sNPF (short neuropeptide F precursor): (embryonic stage 17(i), RNA in situ) PMID:15385546; (pupal stage P6, RNA in situ) PMID:15385546; 49 more
- Nup205 (Nucleoporin 205kD): (larval stage, in situ reporter) PMID:11709151
